regulation of cytokinesis
Saccharomyces cerevisiae S288C, Gene Ontology annotations

Any process that modulates the frequency, rate or extent of the division of the cytoplasm of a cell and its separation into two daughter cells.

Identifier: GO:0032465
Synonyms: regulation of cell cycle cytokinesis
Parent terms: is a regulation of cell cycle process; is a regulation of cell division
Regulates: regulates cytokinesis
Child terms with annotated genes: negative regulation of cytokinesis (5); positive regulation of cytokinesis (11); regulation of mitotic cytokinesis (17)
Aspect: biological process
Evidence codes: IBA biological aspect of ancestor; IDA direct assay; IEA electronic annotation; IGI genetic interaction; IMP mutant phenotype; NAS non-traceable author statement

Genes annotated directly (12):
- BUD14 (protein phosphatase regulator BUD14): involved in, IGI with BNI1 PMID:24828508; NAS PMID:24828508
- DBF2 (serine/threonine-protein kinase DBF2): involved in, IDA PMID:22573892; IMP PMID:22573892
- FIR1 (Fir1p): acts upstream of or within, IMP PMID:30455324
- HOF1 (formin-binding protein HOF1): involved in, NAS PMID:24895401
- IPL1 (aurora kinase): involved in, IMP PMID:16615892; IBA; IEA
- IQG1 (Iqg1p): involved in, NAS PMID:24895401
- KEL1 (Kel1p): involved in, IGI with BNI1 PMID:24828508; NAS PMID:24828508
- KEL2 (Kel2p): involved in, IGI with BNI1 PMID:24828508; NAS PMID:24828508
- MLC1 (Mlc1p): involved in, NAS PMID:24895401
- MOB1 (Mob1p): involved in, IDA PMID:22573892
- SLI15 (Sli15p): involved in, IMP PMID:16615892
- VRP1 (Vrp1p): involved in, IMP PMID:15941409

Complexes and other annotated entities (3):
- MIH complex: involved in, NAS PMID:24895401
- DBF2-MOB1 protein kinase complex: involved in, IDA PMID:22573892
- Kelch-containing Formin Regulatory Complex: involved in, NAS PMID:24828508

Further genes annotated to more specific terms (17):
AIM44, AIP1, APC2, BFA1, CDC14, CDC28, CDH1, EDE1, GLC7, NUD1, REF2, RHO1, ROM2, SKG6, TEM1, TOS2, TUS1
